Gene set: Cisplatin
Species: Homo sapiens
Database: Harmonizome dataset HMDB Metabolites of Enzymes
Description: A diamminedichloroplatinum compound in which the two ammine ligands and two chloro ligands are oriented in a cis planar configuration around the central platinum ion. An anticancer drug that interacts with, and forms cross-links between, DNA and proteins, it is used as a neoplasm inhibitor to treat solid tumours, primarily of the testis and ovary. (Chemical Entities of Biological Interest Ontology, CHEBI_27899)
Link: http://www.hmdb.ca/metabolites/HMDB14656
Set type: metabolite
Association: protein-metabolite associations by manual literature curation
Measurement: association by literature curation

Genes (17):
- SLC31A2 (solute carrier family 31 member 2)
- BCHE (butyrylcholinesterase)
- ABCB1 (ATP binding cassette subfamily B member 1)
- SLC22A2 (solute carrier family 22 member 2)
- PTGS2 (prostaglandin-endoperoxide synthase 2)
- MPO (myeloperoxidase)
- ABCC3 (ATP binding cassette subfamily C member 3)
- CYP4A11 (cytochrome P450 family 4 subfamily A member 11)
- CYP2B6 (cytochrome P450 family 2 subfamily B member 6)
- ABCC5 (ATP binding cassette subfamily C member 5)
- XDH (xanthine dehydrogenase)
- ATP7A (ATPase copper transporting alpha)
- CYP2C9 (cytochrome P450 family 2 subfamily C member 9)
- ABCC2 (ATP binding cassette subfamily C member 2)
- ABCC6 (ATP binding cassette subfamily C member 6)
- SLC31A1 (solute carrier family 31 member 1)
- ATP7B (ATPase copper transporting beta)
